deoxyguanosine kinase activity
Danio rerio, Gene Ontology annotations

Catalysis of the reaction: 2'-deoxyguanosine + ATP = ADP + dGMP + 2 H+.

Identifier: GO:0004138
Parent terms: is a deoxynucleoside kinase activity
Aspect: molecular function
Evidence codes: IBA biological aspect of ancestor; IEA electronic annotation

Genes annotated directly (2):
- dck (deoxycytidine kinase): enables, IEA
- dguok (deoxyguanosine kinase): enables, IEA; IBA
